GO term: HLH domain binding
Species: Canis lupus familiaris
Database: Gene Ontology annotations
Description: Binding to a Helix Loop Helix domain, a domain of 40-50 residues that occurs in specific DNA-binding proteins that act as transcription factors. The domain is formed of two amphipathic helices joined by a variable length linker region that can form a loop and it mediates protein dimerization.
Identifier: GO:0043398
Parent terms: is a protein domain specific binding
Aspect: molecular function
Evidence codes: IEA electronic annotation

Genes annotated directly (1):
- PKD2 (polycystin 2, transient receptor potential cation channel): enables, IEA
